Nostoc sp. PCC 7120 = FACHB-418: curated Gene Ontology annotations
Source: UniProt-GOA
Evidence codes: EXP inferred from experiment; IDA direct assay; IEP expression pattern; IGC genomic context; IMP mutant phenotype; IPI physical interaction; ISS sequence or structural similarity

2-dehydropantoate 2-reductase activity (molecular function, GO:0008677)
- all1319 (2-dehydropantoate 2-reductase): enables, ISS

5'-3' DNA helicase activity (molecular function, GO:0043139)
- dnaB (Replicative DNA helicase DnaB): enables, ISS

ATP hydrolysis activity (molecular function, GO:0016887)
- dnaB: enables, ISS

L-aspartate oxidase activity (molecular function, GO:0008734)
- nadB (L-aspartate oxidase): enables, ISS

L-lactate oxidase activity (molecular function, GO:0120572)
- lox (L-lactate oxidase): enables, EXP PMID:21828292

NAD binding (molecular function, GO:0051287)
- gap1 (Glyceraldehyde-3-phosphate dehydrogenase 1): enables, ISS
- gap3 (Glyceraldehyde-3-phosphate dehydrogenase 3): enables, ISS
- gap2 (Glyceraldehyde-3-phosphate dehydrogenase 2): enables, ISS

argininosuccinate lyase activity (molecular function, GO:0004056)
- argH (Argininosuccinate lyase): enables, EXP PMID:35583703

biotin carboxylase activity (molecular function, GO:0004075)
- accC (Biotin carboxylase): enables, ISS

carbonate dehydratase activity (molecular function, GO:0004089)
- ccmM (Carboxysome assembly protein CcmM): enables, IDA PMID:24907906
- all2909 (Metal-independent carbonic anhydrase): enables, EXP PMID:34006275

copper ion transmembrane transporter activity (molecular function, GO:0005375)
- iacT (Iron and copper transporter IacT): enables, IMP PMID:20647000

cysteine desulfurase activity (molecular function, GO:0031071)
- nifS (Cysteine desulfurase): enables, ISS

endonuclease activity (molecular function, GO:0004519)
- xisA (Excisase A): enables, IDA PMID:18023966

enoyl-[acyl-carrier-protein] reductase (NADH) activity (molecular function, GO:0004318)
- fabI (Enoyl-[acyl-carrier-protein] reductase [NADH] FabI): enables, ISS

fructose-bisphosphate aldolase activity (molecular function, GO:0004332)
- fda (Fructose-bisphosphate aldolase): enables, ISS

glutamine synthetase activity (molecular function, GO:0004356)
- glnA (Glutamine synthetase): enables, ISS

glutathione-disulfide reductase (NADPH) activity (molecular function, GO:0004362)
- gor (Glutathione reductase): enables, ISS

glyceraldehyde-3-phosphate dehydrogenase (NAD+) (phosphorylating) activity (molecular function, GO:0004365)
- gap1: enables, ISS
- gap3: enables, ISS
- gap2: enables, ISS

glyceraldehyde-3-phosphate dehydrogenase (NADP+) (phosphorylating) activity (molecular function, GO:0047100)
- gap2: enables, ISS

glycerol kinase activity (molecular function, GO:0004370)
- glpK (Glycerol kinase): enables, ISS

glyoxylate oxidase activity (molecular function, GO:0047969)
- lox: enables, EXP PMID:21828292

hexosyltransferase activity (molecular function, GO:0016758)
- all4933 (Beta-monoglucosyldiacylglycerol synthase): enables, IDA PMID:16714404

identical protein binding (molecular function, GO:0042802)
- hetR (DNA-binding transcriptional activator HetR): enables, IPI with UniProtKB:P27709 PMID:16849429
- fabI: enables, ISS
- mnmE (tRNA modification GTPase MnmE): enables, IPI with UniProtKB:Q8YN91 PMID:19806182

iron ion transmembrane transporter activity (molecular function, GO:0005381)
- iacT: enables, IMP PMID:20647000

isocitrate dehydrogenase (NADP+) activity (molecular function, GO:0004450)
- icd (Isocitrate dehydrogenase [NADP]): enables, EXP PMID:8169222

magnesium ion binding (molecular function, GO:0000287)
- all4933: enables, ISS

metal ion binding (molecular function, GO:0046872)
- all3028 (Monocarboxylate 2-oxoacid-binding periplasmic protein all3028): enables, ISS

organic acid binding (molecular function, GO:0043177)
- all3028: enables, ISS

ornithine cyclodeaminase activity (molecular function, GO:0008473)
- agrE (Bifunctional arginine dihydrolase/ornithine cyclodeaminase AgrE): enables, EXP PMID:30636068

oxidoreductase activity, acting on single donors with incorporation of molecular oxygen, incorporation of two atoms of oxygen (molecular function, GO:0016702)
- all8020 (Linolenate 9R-lipoxygenase): enables, IDA PMID:18031288

protein binding (molecular function, GO:0005515)
- asr0485 (Asr0485 protein): enables, IPI with UniProtKB:Q9L422 PMID:24373496
- glnB (Nitrogen regulatory protein P-II): enables, IPI with UniProtKB:Q8YZH5 PMID:24373496

protein homodimerization activity (molecular function, GO:0042803)
- hemF2 (Coproporphyrinogen-III oxidase, aerobic 2): enables, ISS
- hemF1 (Coproporphyrinogen-III oxidase, aerobic 1): enables, ISS
- all3028: enables, ISS

ribonuclease E activity (molecular function, GO:0008995)
- rne (Ribonuclease E): enables, ISS

ribulose-bisphosphate carboxylase activity (molecular function, GO:0016984)
- cbbL (Ribulose bisphosphate carboxylase large chain): enables, EXP PMID:32451445

siderophore-iron transmembrane transporter activity (molecular function, GO:0015343)
- schT (Schizokinen transporter SchT): enables, IMP PMID:18805987

structural constituent of carboxysome shell (molecular function, GO:0043886)
- ccmM: enables, IDA PMID:24907906

transaldolase activity (molecular function, GO:0004801)
- tal (Transaldolase): enables, ISS

transketolase activity (molecular function, GO:0004802)
- tkt (Transketolase): enables, ISS

transmembrane transporter activity (molecular function, GO:0022857)
- all3028: enables, IMP PMID:20851902

carboxysome (cellular component, GO:0031470)
- ccmL (Carboxysome shell vertex protein CcmL): located in, ISS
- cbbL: located in, IDA PMID:24907906
- cbbS (Ribulose bisphosphate carboxylase small subunit): located in, IDA PMID:24907906
- ccmM: located in, IDA PMID:24907906

cell outer membrane (cellular component, GO:0009279)
- schT: located in, IDA PMID:16083284; located in, IDA PMID:17655501
- iacT: located in, IDA PMID:16083284

cell septum (cellular component, GO:0030428)
- patA (Protein PatA): located in, IDA PMID:20622060

cytoplasm (cellular component, GO:0005737)
- nadB: located in, ISS
- all1319: located in, ISS
- gor: located in, ISS
- rne: located in, ISS
- glnA: located in, ISS

gas vesicle (cellular component, GO:0031411)
- gvpC (Gas vesicle protein C): located in, ISS
- gvpF (Gas vesicle protein F): located in, ISS
- gvpJ (Gas vesicle protein J): located in, ISS

periplasmic space (cellular component, GO:0042597)
- all3028: located in, ISS

plasma membrane (cellular component, GO:0005886)
- schE (Schizokinen exporter SchE): located in, IDA PMID:20647000
- nrtA (Nitrate/nitrite binding protein NrtA): located in, ISS

plasma membrane-derived thylakoid membrane (cellular component, GO:0031676)
- cpcC (Phycobilisome 32.1 kDa linker polypeptide, phycocyanin-associated, rod): located in, EXP PMID:24550276
- psaK1 (Photosystem I reaction center subunit PsaK 1): located in, EXP PMID:24550276
- psaX (Photosystem I 4.8 kDa protein): located in, EXP PMID:24550276
- cpcG1 (Phycobilisome rod-core linker polypeptide CpcG1): located in, EXP PMID:24550276
- psaE (Photosystem I reaction center subunit IV): located in, EXP PMID:24550276
- isiA (Iron stress-induced chlorophyll-binding protein): located in, ISS
- all4941 (Orange carotenoid-binding domain-containing protein): located in, ISS
- cpcB (C-phycocyanin beta subunit): located in, EXP PMID:24550276
- psaI (Photosystem I reaction center subunit VIII): located in, EXP PMID:24550276
- petE (Plastocyanin): located in, EXP PMID:15705583
- cpcG4 (Phycobilisome rod-core linker polypeptide CpcG4): located in, EXP PMID:24550276
- psaL (Photosystem I reaction center subunit XI): located in, EXP PMID:24550276
- cpcA (C-phycocyanin alpha subunit): located in, EXP PMID:24550276
- cpcG2 (Phycobilisome rod-core linker polypeptide CpcG2): located in, EXP PMID:24550276
- psbO (Photosystem II extrinsic protein O): located in, ISS
- apcC (Phycobilisome 7.8 kDa linker polypeptide, allophycocyanin-associated, core): located in, EXP PMID:24550276
- psaD (Photosystem I reaction center subunit II): located in, EXP PMID:24550276
- psaC (Photosystem I iron-sulfur center): located in, EXP PMID:24550276
- cpcD (Phycobilisome 8.9 kDa linker polypeptide, phycocyanin-associated, rod): located in, EXP PMID:24550276
- psaF (Photosystem I reaction center subunit III): located in, EXP PMID:24550276
- cpcL (Photosystem I-associated linker protein CpcL): located in, EXP PMID:24550276
- psaJ (Photosystem I reaction center subunit IX): located in, EXP PMID:24550276
- ycf48 (Photosystem II assembly lipoprotein Ycf48): located in, ISS
- pecC (Phycobilisome 34.5 kDa linker polypeptide, phycoerythrocyanin-associated, rod): located in, EXP PMID:24550276

tripartite ATP-independent periplasmic transporter complex (cellular component, GO:0031317)
- all3028: part of, IGC PMID:20851902

DNA recombination (biological process, GO:0006310)
- xisA: involved in, IMP PMID:3144039

cellular response to copper ion (biological process, GO:0071280)
- iacT: involved in, IMP PMID:20647000

cellular response to iron ion starvation (biological process, GO:0010106)
- schT: involved in, IEP PMID:18805987

cellular response to nitrogen starvation (biological process, GO:0006995)
- patA: involved in, IDA PMID:1608976; involved in, IDA PMID:20622060; involved in, IDA PMID:20639317
- iacT: involved in, IEP PMID:17655501

copper ion transmembrane transport (biological process, GO:0035434)
- iacT: involved in, IMP PMID:20647000

fatty acid elongation (biological process, GO:0030497)
- fabI: involved in, ISS

glycerol metabolic process (biological process, GO:0006071)
- glpK: involved in, ISS

heterocyst development (biological process, GO:0043158)
- patA: involved in, IDA PMID:20639317; involved in, IMP PMID:1608976; involved in, IMP PMID:20622060

iron ion transmembrane transport (biological process, GO:0034755)
- iacT: involved in, IMP PMID:20647000

lipid biosynthetic process (biological process, GO:0008610)
- all4933: involved in, IDA PMID:16714404

nitrogen fixation (biological process, GO:0009399)
- xisA: involved in, IMP PMID:3144039

organic acid transport (biological process, GO:0015849)
- all3028: involved in, IMP PMID:20851902

oxylipin biosynthetic process (biological process, GO:0031408)
- all8020: involved in, IDA PMID:18031288

protein-phycocyanobilin linkage (biological process, GO:0017009)
- cpcT1 (Phycocyanobilin lyase CpcT): involved in, IDA PMID:17895251
- cpcS1 (Phycocyanobilin lyase CpcS 1): involved in, IDA PMID:19864423

ribulose bisphosphate carboxylase complex assembly (biological process, GO:0110102)
- raf1 (RuBisCO accumulation factor 1): involved in, IDA PMID:32451445

siderophore transmembrane transport (biological process, GO:0044718)
- schT: involved in, IMP PMID:18805987
- schE: involved in, IMP PMID:20647000

siderophore-iron import into cell (biological process, GO:0033214)
- schT: involved in, IMP PMID:18805987
